# NR2C2 (nuclear receptor subfamily 2 group C member 2) (part 1 of 3)

Organism: Homo sapiens
Source: GTRD 20.06
Method: at least one ChIP-seq meta-cluster of the factor in the promoter, -1000 to +100 bp from the transcription start site

Bound genes (8755):
A1BG, A2M-AS1, A2MP1, AAAS, AADACL3, AADACP1, AADAT, AAGAB, AAK1, AAMDC, AAMP, AAR2, AARSD1, AASDH, AASS, AATBC, ABAT, ABCA10, ABCA17P, ABCA3, ABCA4, ABCA7, ABCB10, ABCB8, ABCB9,
ABCC1, ABCC11, ABCC3, ABCC5, ABCC8, ABCD2, ABCD4, ABCE1, ABCF1, ABCF2, ABCG2, ABCG5, ABCG8, ABHD1, ABHD10, ABHD12, ABHD14A, ABHD14A-ACY1, ABHD14B, ABHD17B, ABHD18, ABHD2, ABHD5, ABHD6, ABHD8,
ABI1, ABI2, ABITRAM, ABL1, ABLIM1, ABLIM2, ABRAXAS2, ABT1, ABTB1, AC000035.1, AC002310.2, AC002310.4, AC002470.1, AC003685.1, AC003991.1, AC004052.1, AC004067.1, AC004069.1, AC004233.3, AC004241.3, AC004771.3, AC004771.4, AC004803.1, AC004895.1, AC004908.2,
AC004917.1, AC005224.1, AC005288.1, AC005304.1, AC005324.5, AC005332.1, AC005342.1, AC005520.3, AC005522.1, AC005523.1, AC005537.1, AC005609.5, AC005614.1, AC005632.3, AC005696.1, AC005703.1, AC005785.1, AC005920.1, AC006213.2, AC006238.1, AC006372.2, AC006449.6, AC006581.1, AC006581.2, AC006960.2,
AC007029.1, AC007159.1, AC007349.3, AC007491.1, AC007663.3, AC007881.3, AC007950.2, AC008403.3, AC008572.1, AC008608.2, AC008686.1, AC008735.1, AC008735.2, AC008738.6, AC008750.5, AC008760.2, AC008764.6, AC008897.2, AC009093.4, AC009309.1, AC009505.1, AC009570.1, AC009812.1, AC010319.3, AC010327.5,
AC010333.3, AC010336.2, AC010504.1, AC010654.1, AC010745.3, AC010976.1, AC010997.3, AC011468.5, AC011498.1, AC011586.1, AC011747.2, AC011815.1, AC012306.2, AC012313.7, AC012313.9, AC012358.3, AC012506.2, AC012615.5, AC012676.3, AC013452.2, AC013565.3, AC015712.1, AC015795.1, AC015802.4, AC015911.2,
AC015912.3, AC016027.1, AC016257.1, AC016405.2, AC016738.1, AC016831.1, AC018752.1, AC018761.1, AC020659.2, AC020765.2, AC020910.5, AC022154.1, AC022201.2, AC022364.1, AC022893.3, AC023051.1, AC023137.1, AC023509.3, AC024575.1, AC025031.4, AC025165.4, AC025178.1, AC025187.1, AC025278.1, AC025283.2,
AC025287.2, AC025766.1, AC026191.1, AC026202.2, AC026202.3, AC026391.1, AC026471.4, AC026691.1, AC026741.1, AC026770.1, AC027045.2, AC027644.3, AC027682.5, AC027763.2, AC034102.3, AC044849.1, AC063923.2, AC063976.1, AC064801.1, AC064807.2, AC067930.1, AC068196.1, AC068205.2, AC068418.1, AC068473.5,
AC068580.1, AC068724.1, AC068898.1, AC068987.2, AC068993.2, AC069213.1, AC069287.3, AC073263.2, AC073283.2, AC073655.1, AC073957.1, AC074032.1, AC074044.1, AC079305.3, AC079447.1, AC079612.2, AC079760.1, AC079907.1, AC079949.1, AC080013.5, AC083880.1, AC084018.1, AC084871.1, AC087257.1, AC087521.3,
AC090023.2, AC090229.1, AC090360.1, AC090527.3, AC090607.5, AC090844.2, AC090970.2, AC090983.1, AC091212.1, AC091271.1, AC091564.6, AC091917.1, AC091965.1, AC091965.4, AC092070.1, AC092119.3, AC092139.1, AC092143.2, AC092295.1, AC092634.4, AC092966.1, AC093152.1, AC093249.2, AC093484.2, AC093503.1,
AC093591.2, AC093865.1, AC096649.1, AC096920.1, AC097532.2, AC099066.1, AC099343.2, AC099524.1, AC099681.2, AC100775.1, AC100778.3, AC100791.2, AC100835.1, AC100843.1, AC103724.3, AC103952.1, AC104506.1, AC104534.1, AC104564.4, AC104640.1, AC104662.2, AC104985.1, AC105105.1, AC105105.3, AC105137.2,
AC106028.2, AC106028.5, AC106873.1, AC109462.1, AC110058.1, AC110769.2, AC112220.2, AC113615.1, AC114488.3, AC114781.2, AC114954.1, AC114956.1, AC114956.3, AC115618.1, AC116025.2, AC116351.2, AC117386.2, AC118553.1, AC118755.2, AC119396.1, AC119677.1, AC120498.9, AC125494.1, AC127002.2, AC127029.2,
AC131235.3, AC131934.1, AC132872.1, AC133550.3, AC133552.5, AC133919.2, AC134043.2, AC134772.1, AC135050.5, AC135178.4, AC135782.3, AC136475.5, AC136475.7, AC137630.3, AC139530.1, AC139792.1, AC142472.1, AC145285.3, AC211476.2, AC231533.1, AC233992.3, AC243585.2, AC243654.1, AC243960.1, AC245014.3,
AC245519.2, ACAA1, ACAA2, ACACA, ACAD10, ACAD11, ACAD8, ACADM, ACADVL, ACAP3, ACAT1, ACBD3, ACBD4, ACBD5, ACD, ACER3, ACHE, ACIN1, ACKR2, ACLY, ACO2, ACOT13, ACOT8, ACOX1, ACOX2,
ACOX3, ACP2, ACP5, ACP6, ACSF2, ACSF3, ACSL6, ACSS2, ACTB, ACTG1, ACTMAP, ACTR1A, ACTR2, ACTR3, ACTR3B, ACTR6, ACTR8, ACVR2B, ACY1, ACYP1, ACYP2, AD000671.3, ADAM15, ADAM19, ADAM22,
ADAM8, ADAM9, ADAMTS12, ADAMTS6, ADAP2, ADAR, ADARB2-AS1, ADAT1, ADAT2, ADAT3, ADCK1, ADCK5, ADCY6, ADCY6-DT, ADGRB1, ADGRB2, ADGRB3, ADGRE3, ADGRF3, ADGRG1, ADGRG3, ADGRL1-AS1, ADGRV1, ADH1C, ADHFE1,
ADIPOR1, ADIPOR2, ADISSP, ADK, ADPRHL1, ADPRM, ADPRS, ADRM1, ADSL, ADSS1, ADSS2, ADTRP, AEBP2, AF111167.1, AF129075.2, AFF1, AFG1L, AFG2A, AFG2B, AFG3L2, AFMID, AFP, AFTPH, AGA, AGBL2,
AGBL5, AGBL5-AS1, AGFG2, AGL, AGMAT, AGO1, AGO3, AGPAT1, AGPAT3, AGPS, AGPS-DT, AGT, AGXT, AHCTF1, AHCY, AHCYL1, AHCYL2, AHSA1, AHSA2P, AIDA, AIFM2, AIMP1, AIMP2, AIRIM, AJAP1,
AK2, AK3P4, AK4, AK5, AK6, AK9, AKAP1, AKAP1-DT, AKAP10, AKAP11, AKAP13, AKAP17A, AKAP19, AKAP2, AKAP8, AKAP9, AKIP1, AKIRIN2, AKR1A1, AKR1B1, AKT1, AKTIP, AL008635.1, AL008718.2, AL009181.1,
AL020996.1, AL021878.2, AL023803.3, AL023806.1, AL031432.3, AL031665.2, AL031848.1, AL034428.1, AL034548.1, AL049780.2, AL078605.1, AL080276.2, AL109914.1, AL118558.3, AL121782.1, AL121845.4, AL121890.5, AL121985.1, AL122008.1, AL132801.1, AL133268.2, AL133320.2, AL133551.1, AL135818.2, AL136131.2,
AL136172.1, AL136295.2, AL136309.4, AL137798.1, AL137802.2, AL137856.1, AL138760.1, AL138831.1, AL139412.1, AL139420.2, AL157762.1, AL160271.2, AL160291.1, AL161640.1, AL161756.1, AL161785.2, AL161785.3, AL161937.1, AL163953.1, AL353581.1, AL353708.1, AL353708.3, AL353801.3, AL354892.1, AL354919.1,
AL356019.1, AL356310.1, AL356488.2, AL357033.3, AL357314.1, AL358613.2, AL358790.1, AL358933.1, AL359710.1, AL359878.1, AL360012.1, AL391704.1, AL392046.1, AL392172.1, AL442128.2, AL445190.1, AL445490.1, AL450468.2, AL451042.1, AL512604.3, AL513211.1, AL513320.1, AL583722.2, AL590302.1, AL590438.1,
AL590714.1, AL590787.1, AL627171.1, AL645939.4, AL669970.2, AL671710.1, AL672277.1, AL683813.1, AL691403.2, AL691432.2, AL691515.2, AL732314.6, AL928921.1, ALAD, ALDH1A1, ALDH1A2, ALDH1L1, ALDH3A2, ALDH3B1, ALDH5A1, ALDH7A1, ALDOC, ALG1, ALG10, ALG10B,
ALG11, ALG14, ALG2, ALG3, ALG5, ALG8, ALKBH1, ALKBH2, ALKBH3, ALKBH3-AS1, ALKBH4, ALKBH5, ALKBH7, ALKBH8, ALOX5, ALYREF, AMBRA1, AMD1, AMDHD1, AMDHD2, AMMECR1L, AMN1, AMN1-AS1, AMT, AMZ2,
AMZ2P1, ANAPC1, ANAPC10, ANAPC11, ANAPC15, ANAPC16, ANAPC2, ANAPC4, ANAPC5, ANGEL2, ANGPTL8, ANK2, ANKHD1, ANKHD1-DT, ANKHD1-EIF4EBP3, ANKIB1, ANKMY1, ANKRA2, ANKRD10, ANKRD11, ANKRD13A, ANKRD13B, ANKRD13C, ANKRD13C-DT, ANKRD16,
ANKRD17, ANKRD26, ANKRD29, ANKRD34A, ANKRD40, ANKRD42, ANKRD42-DT, ANKRD54, ANKS3, ANO10, ANO6, ANO7, ANP32A, ANP32B, ANPEP, ANTXR1, ANXA11, ANXA4, ANXA9, AOPEP, AP000347.2, AP000350.5, AP000426.1, AP000769.2, AP000781.1,
AP000936.1, AP001107.3, AP001160.2, AP001160.3, AP001172.2, AP001180.2, AP001267.1, AP001267.4, AP001269.4, AP001412.1, AP003068.1, AP004609.3, AP005137.2, AP1AR, AP1B1, AP1G1, AP1M1, AP1S2, AP2B1, AP2M1, AP2S1, AP3B1, AP3M1, AP3M2, AP3S1,
AP3S2, AP4B1, AP4E1, AP5M1, AP5Z1, APAF1, APBB3, APC, APEH, APEX2, APH1A, APH1B, API5, APLF, APLP2, APOA1, APOA5, APOBEC3B, APOLD1, APOM, APOO, APOOL, APPL1, APPL2, APTR,
APTX, AQP3, AQP7, AQR, ARAF, ARAP1, ARAP1-AS2, ARB2A, ARCN1, AREL1, ARF4, ARF6, ARFGAP2, ARFGEF2, ARFIP1, ARFIP2, ARFRP1, ARHGAP1, ARHGAP12, ARHGAP15, ARHGAP21, ARHGAP26, ARHGAP4, ARHGAP45, ARHGAP5,
ARHGDIA, ARHGDIB, ARHGDIG, ARHGEF1, ARHGEF11, ARHGEF12, ARHGEF16, ARHGEF18, ARHGEF2, ARHGEF2-AS1, ARHGEF37, ARHGEF40, ARHGEF6, ARHGEF7, ARID1A, ARID1B, ARID2, ARID3B, ARID4A, ARID4B, ARIH1, ARIH2, ARIH2OS, ARK2C, ARK2N,
ARL1, ARL14EPL, ARL2BP, ARL4A, ARL5B, ARL6, ARL6IP1, ARL6IP6, ARMC1, ARMC10, ARMC2, ARMC5, ARMC8, ARMC9, ARMH1, ARMH3, ARMH4, ARMS2, ARNT, ARPC1B, ARPC3, ARPC5, ARPC5L, ARPP19, ARRB1,
ARRB2, ARRDC1, ARRDC3, ARSA, ARSK, ARV1, ASAH1, ASB1, ASB13, ASB16-AS1, ASB2, ASB7, ASB8, ASCC1, ASCC2, ASF1B, ASH1L, ASIC1, ASIP, ASNS, ASPH, ASPSCR1, ASS1, ASTE1, ASXL1,
ATAD1, ATAD2, ATAD3A, ATAD3B, ATE1, ATF3, ATF4, ATF6, ATF6-DT, ATF6B, ATF7, ATF7-NPFF, ATF7IP, ATF7IP2, ATG10, ATG101, ATG12, ATG16L1, ATG16L2, ATG2A, ATG3, ATG4A, ATG4B, ATG4C, ATG4D,
ATG5, ATIC, ATL1, ATL2, ATL3, ATOSB, ATP11A, ATP11B, ATP13A1, ATP13A4, ATP23, ATP2C1, ATP5F1A, ATP5F1B, ATP5F1D, ATP5MC2, ATP5MC3, ATP5ME, ATP5MF, ATP5MF-PTCD1, ATP5MG, ATP5MJ, ATP5MK, ATP5PD, ATP5PF,
ATP5PO, ATP6AP2, ATP6V0A1, ATP6V0A2, ATP6V0B, ATP6V0C, ATP6V0E1, ATP6V0E1P1, ATP6V1A, ATP6V1C1, ATP6V1D, ATP6V1E1, ATP6V1G1, ATP6V1G2, ATP6V1G2-DDX39B, ATP7B, ATP8B1, ATP8B1-AS1, ATPAF2, ATPSCKMT, ATR, ATRAID, ATRN, ATXN1, ATXN1L,
ATXN2, ATXN2-AS, ATXN2L, ATXN7, ATXN7L2, AUP1, AURKA, AURKAIP1, AVIL, AVPI1, AXDND1, AZI2, AZIN1, B2M, B3GALNT2, B3GALT6, B3GALT9, B3GAT3, B4GALT3, B4GALT4, B4GALT6, B4GALT7, BABAM1, BABAM2, BACE1,
BAD, BAG4, BAG5, BAG6, BAIAP2, BAIAP2-DT, BAIAP3, BANF1, BANP, BATF2, BAX, BAZ1B, BAZ2A, BAZ2B, BBC3, BBIP1, BBOF1, BBS1, BBS10, BBS12, BBS2, BBS4, BBS9, BCAN, BCAS2,
BCAS3, BCAT1, BCAT2, BCCIP, BCDIN3D-AS1, BCKDHB, BCKDK, BCL10, BCL2L11, BCL2L12, BCL2L13, BCL3, BCL7B, BCOR, BCORL1, BCS1L, BDH2, BDNF-AS, BDP1, BECN1, BEST1, BET1, BFAR, BFSP2-AS1, BHLHA15,
BIN1, BIN3, BISPR, BIVM, BKGD, BLCAP, BLM, BLOC1S1, BLOC1S2, BLOC1S4, BLOC1S5, BLOC1S5-TXNDC5, BLOC1S6, BLTP2, BLTP3B-DT, BLVRB, BLZF1, BMAL1, BMPR1A, BMS1, BMS1P4, BMS1P4-AGAP5, BNC2, BNIP2, BOD1,
BOD1L1, BOD1L2, BOLA1, BOLA3, BOLA3-DT, BORA, BORCS5, BORCS7, BORCS8, BPGM, BPI, BPNT2, BRAP, BRCA1, BRD2, BRD3OS, BRD8, BRD9, BRF1, BRF2, BRI3, BRINP3, BRIP1, BRIX1, BRK1,
BRK1P2, BRMS1, BRMS1L, BROX, BRPF1, BRPF3, BRWD1, BSDC1, BSG, BSND, BST1, BST2, BTBD1, BTBD8, BTF3, BTG1, BTG2, BTG2-DT, BTG3, BTK, BTNL12P, BTRC, BUB1, BUB1B, BUB3,
BUD31, BX284668.6, BZW2, C10orf143, C10orf55, C10orf88, C10orf88B, C11orf21, C11orf58, C11orf65, C11orf68, C11orf71, C11orf86, C11orf98, C12orf43, C12orf57, C12orf60, C12orf76, C14orf93, C15orf61, C16orf46-AS1, C16orf86, C16orf95, C16orf95-DT, C17orf75,
C18orf32, C19orf12, C19orf25, C19orf44, C19orf47, C19orf53, C19orf81, C1D, C1GALT1C1, C1GALT1C1L, C1orf105, C1orf159, C1orf174, C1orf216, C1orf220, C1orf35, C1orf74, C1QBP, C1QTNF1-AS1, C22orf23, C22orf39, C22orf46P, C2CD2, C2CD2L, C2CD3,
C2CD5, C2orf15, C2orf42, C3, C3AR1, C3orf38, C3orf70, C3orf80, C3orf86P, C4BPB, C4orf36, C4orf46, C5orf15, C5orf22, C5orf24, C5orf34, C6orf52, C6orf62, C6orf89, C7orf25, C8G, C8orf34, C8orf44, C8orf76, C8orf82,
C9, C9orf43, C9orf78, C9orf85, CA11, CA13, CA5A, CAAP1, CAB39L, CABLES1, CACNA1A, CACNA1D, CACNA2D4, CACNB1, CACNB2, CACNB3, CACTIN, CACYBP, CADM1, CALB2, CALCOCO1, CALCOCO2, CALM1, CALM2, CALM3,
CALML4, CALN1, CALR3, CAMK2N1, CAMK2N2, CAMKMT, CAMLG, CAMTA2, CAND1, CANT1, CANX, CAP1, CAP1P2, CAPG, CAPN10, CAPN15, CAPN2, CAPN3, CAPS2, CAPZB, CARD19, CARD8, CARD8-AS1, CARF, CARMIL3,
CARNMT1, CARS1, CARS2, CASC2, CASC3, CASD1, CASKIN1, CASKIN2, CASP3, CASP8, CASP8AP2, CASP9, CAST, CASTOR3P, CASZ1, CATIP-AS1, CATSPER2P2, CATSPER4, CATSPERB, CATSPERG, CAV2, CBLL1, CBLL1-AS1, CBLL2, CBLN1,
CBX1, CBX3, CBX3P2, CBX5, CBX7, CC2D2B, CCAR1, CCAR2, CCDC106, CCDC117, CCDC12, CCDC124, CCDC125, CCDC126, CCDC127, CCDC13-AS1, CCDC137, CCDC14, CCDC141, CCDC142, CCDC146, CCDC148, CCDC150, CCDC159, CCDC163,
CCDC174, CCDC183, CCDC187, CCDC191, CCDC22, CCDC24, CCDC25, CCDC28A, CCDC28A-AS1, CCDC28B, CCDC34, CCDC38, CCDC43, CCDC47, CCDC51, CCDC57, CCDC59, CCDC6, CCDC60, CCDC61, CCDC66, CCDC70, CCDC71, CCDC71L, CCDC77,
CCDC8, CCDC80, CCDC82, CCDC86, CCDC88B, CCDC9, CCDC90B, CCDC91, CCDC92, CCDC93, CCDC97, CCL2, CCL24, CCL26, CCN3, CCNA2, CCNB1, CCNB1IP1, CCNC, CCND1, CCND3, CCNDBP1, CCNE1, CCNE2, CCNG1,
CCNH, CCNJ, CCNK, CCNL1, CCNL2, CCNT1, CCNT2, CCNY, CCP110, CCPG1, CCR5AS, CCR7, CCRL2, CCS, CCT2, CCT3, CCT4, CCT5, CCT7, CCT8, CCZ1, CCZ1B, CCZ1P1, CD101-AS1, CD163,
CD163L1, CD22, CD2AP, CD2BP2, CD300A, CD46, CD47, CD55, CD63, CD70, CD72, CD79B, CDAN1, CDC123, CDC16, CDC23, CDC25A, CDC25B, CDC25C, CDC26, CDC37L1, CDC37L1-DT, CDC40, CDC42SE1, CDC45,
CDC50A, CDC6, CDC73, CDCA3, CDCA4P3, CDCA5, CDCA7L, CDCA8, CDH1, CDH23, CDH4-AS1, CDHR1, CDHR5, CDIN1, CDIP1, CDK11A, CDK11B, CDK12, CDK13, CDK17, CDK20, CDK3, CDK4, CDK5, CDK5RAP1,
CDK5RAP2, CDK8, CDK9, CDKL1, CDKL3, CDKN1B, CDKN2AIP, CDKN2C, CDKN2D, CDNF, CDON, CDR2, CDS2, CDV3, CDYL, CEACAM19, CEACAM21, CEBPA, CEBPA-DT, CEBPB-AS1, CEBPZ, CELF1, CELF4, CENATAC, CENPA,
CENPBD1P, CENPC, CENPH, CENPK, CENPL, CENPO, CENPP, CENPQ, CENPT, CENPX, CEP104, CEP120, CEP128, CEP162, CEP164, CEP170, CEP170B, CEP192, CEP20, CEP250, CEP290, CEP350, CEP41, CEP44, CEP57L1,
CEP70, CEP76, CEP85, CEP89, CEP95, CEPT1, CERK, CERS4, CERT1, CETN2, CETN3-AS1, CFAP20, CFAP206, CFAP20DC, CFAP298, CFAP298-TCP10L, CFAP36, CFAP44-AS1, CFAP46, CFAP57, CFAP61, CFAP68, CFAP69, CFAP95, CFAP95-DT,
CFAP99, CFB, CFL1, CFL1P1, CFLAR, CGB2, CGGBP1, CGREF1, CGRRF1, CHAC2, CHAF1A, CHAMP1, CHCHD1, CHCHD10, CHCHD2, CHCHD3, CHCHD4, CHCHD5, CHCHD6, CHCHD7, CHCT1, CHD1, CHD2, CHD3, CHD6,
CHD8, CHD9, CHEK2, CHFR, CHIA, CHILL1, CHKA, CHKB, CHKB-DT, CHL1, CHLSN, CHM, CHMP1A, CHMP2A, CHMP4A, CHMP4B, CHMP7, CHN2, CHP1, CHPF, CHRM1, CHRNB1, CHRNE, CHROMR, CHST2,
CHTF8, CHTOP, CIAO1, CIAO2A, CIAO3, CIB1, CIB2, CIB3, CIC, CIDEB, CIDECP1, CILK1, CIMIP5, CIP2A, CIRBP, CIRSR, CISD1, CISD2, CISD3, CISH, CITED4, CKAP2, CKAP2-DT, CKMT2-AS1, CKS1B,
CKS2, CLASP1, CLASP2, CLASRP, CLCN3, CLDN23, CLDN5, CLDND1, CLDND2, CLEC16A, CLEC17A, CLHC1, CLINT1, CLIP1, CLK1, CLK2, CLK3, CLK4, CLN5, CLN6, CLN8, CLN8-AS1, CLNS1A, CLP1, CLPB,
CLPTM1L, CLPX, CLSPN, CLTC, CLU, CLUH, CLUL1, CMAHP, CMC1, CMC2, CMIP, CMTR1, CMTR2, CNBD2, CNBP, CNDP2, CNEP1R1, CNGA4, CNGB1, CNIH1, CNIH2, CNIH3, CNIH4, CNNM1, CNOT1,
CNOT10, CNOT12, CNOT2, CNOT4, CNOT6, CNOT7, CNOT8, CNOT9, CNPPD1, CNPY1, CNPY2, CNRIP1, CNST, CNTD1, CNTLN, CNTN4, CNTNAP2, CNTROB, COA1, COA3, COA4, COA5, COA6, COA6-AS1, COA7,
COA8, COASY, COBL, COG1, COG2, COG3, COG4, COG5, COG7, COG8, COL1A2, COL20A1, COL25A1, COL4A2, COL5A1, COLEC10, COLEC11, COLQ, COMMD1, COMMD10, COMMD2, COMMD3, COMMD3-BMI1, COMMD4, COMMD5,
COMMD6, COMMD9, COMTD1, COP1, COPA, COPB1, COPE, COPG1, COPS2, COPS4, COPS5, COPS7A, COPS7B, COPS8, COPS8-DT, COPS9, COPZ2, COQ10B, COQ3, COQ4, COQ5, COQ6, COQ7, COQ7-DT, COQ8A,
COQ9, CORO1A, CORO2A, CORO7, CORO7-PAM16, COX10, COX10-DT, COX11, COX14, COX15, COX16, COX17, COX18, COX19, COX20, COX4I1, COX5B, COX6A1, COX6A1P7, COX6C, COX7A2, COX7A2L, COX7C, COX8A, COXFA4,
CP, CPAMD8, CPAP, CPB2-AS1, CPEB3, CPEB4, CPED1, CPLANE1, CPLANE2, CPLX1, CPN2, CPNE1, CPNE2, CPNE4, CPPED1, CPS1, CPSF1, CPSF2, CPSF4, CPT1C, CPVL, CR559946.1, CR559946.2, CRABP2, CRADD,
CRAT, CRCP, CREB1, CREB3, CREB3L3, CREB3L4, CREBL2, CREBRF, CREBZF, CREG2, CRELD2, CREM, CRIP1, CRIPT, CRISP1, CRK, CRKL, CRLS1, CRNKL1, CROCCP2, CRTC2, CRTC3, CRY2, CRYZL1, CS,
CSAD, CSAG1, CSAG4, CSDE1, CSE1L, CSE1L-DT, CSF2RA, CSF2RB, CSGALNACT2, CSGALNACT2-DT, CSH2, CSK, CSKMT, CSMD1, CSNK1A1, CSNK1D, CSNK1G1, CSNK1G2, CSNK1G3, CSNK2A1, CSNK2B, CSPP1, CSRNP2, CSRNP3, CSRP1,
CSRP2, CSTB, CSTF1, CSTF2T, CSTF3, CSTF3-DT, CSTPP1, CT45A1, CT45A11P, CT62, CTB-30L5.1, CTCF, CTCFL, CTDNEP1, CTDP1, CTDSP1, CTDSPL2, CTF1, CTH, CTIF, CTNNA1, CTNNA2, CTNNB1, CTNNBL1, CTNND1,
CTNS, CTR9, CTSA, CTSB, CTSC, CTSD, CTSF, CTSZ, CTTN, CTU1, CUEDC1, CUEDC2, CUL3, CUL4A, CUL4B, CUL5, CUL9, CUTA, CUTALP, CUTC, CUX1, CWC15, CWC22, CWC25, CWC27,
CXCL16, CXCL2, CXorf58, CXXC1, CXXC4-AS1, CYB561A3, CYB561D2, CYB5B, CYB5R4, CYBA, CYCS, CYCSP55, CYP1A1, CYP20A1, CYP24A1, CYP26B1, CYP2E1, CYP2R1, CYP3A5, CYP4V2, CYREN, CYRIB, CYSTM1, CYTH2, CYTIP,
CZIB, CZIB-DT, DAAM1, DAB2, DAG1, DALRD3, DANCR, DANT2, DAPK2, DAPK3, DAPP1, DARS1, DARS1-AS1, DARS2, DAXX, DAZAP1, DAZAP2, DBF4B, DBNL, DBR1, DCAF1, DCAF11, DCAF12, DCAF15, DCAF16,
DCAF17, DCAF4L2, DCAF6, DCAF7, DCAF8, DCAKD, DCBLD1, DCBLD2, DCDC1, DCHS2, DCK, DCLRE1B, DCLRE1C, DCP1A, DCP1B, DCP2, DCPH1, DCTD, DCTN2, DCTN5, DCTN6, DCTN6-DT, DCUN1D3, DCUN1D4, DCUN1D5,
DCXR, DCXR-DT, DDA1, DDB1, DDB2, DDC, DDIAS, DDIT3, DDIT4, DDIT4-AS1, DDOST, DDX1, DDX10, DDX12B, DDX18, DDX19A, DDX19A-DT, DDX19B, DDX21, DDX23, DDX27, DDX31, DDX39B, DDX39B-AS1, DDX41,
DDX42, DDX47, DDX49, DDX5, DDX50, DDX51, DDX53, DDX55, DDX6, DEAF1, DECR2, DEDD, DEDD2, DEFB1, DELEC1, DENND1A, DENND1B, DENND1C, DENND2B, DENND2C, DENND3, DENND4A, DENND4B, DENND4C, DENND5A,
DEPDC5, DERL1, DERL2, DESI2, DET1, DFFA, DFFB, DGAT1, DGCR6L, DGCR8, DGKA, DGKG, DGKQ, DGUOK, DHCR7, DHDDS, DHFR, DHPS, DHRS1, DHRS11, DHRS13, DHRS4, DHRS4-AS1, DHRS4L2, DHRS7B,
DHRS9, DHX29, DHX30, DHX33, DHX35, DHX36, DHX38, DHX40, DHX57, DHX8, DHX9, DIABLO, DIAPH1, DIAPH1-AS1, DIAPH3, DICER1, DICER1-AS1, DIMT1, DIP2A, DIS3, DIS3L, DIS3L-AS1, DIS3L2, DKK1, DKKL1,
DLAT, DLC1, DLEU1-AS1, DLG1, DLG4, DLGAP1, DLGAP2-AS1, DLGAP5, DLL1, DLL3, DLST, DLX4, DMAC2L, DMAP1, DMGDH, DMKN, DMTN, DMWD, DMXL1, DNA2, DNAAF1, DNAAF10, DNAAF11, DNAAF19, DNAAF4,
DNAAF4-CCPG1, DNAAF6, DNAAF8, DNAH14, DNAJA1, DNAJA2, DNAJA2-DT, DNAJA3, DNAJB1, DNAJB11, DNAJB14, DNAJB4, DNAJB5, DNAJB5-DT, DNAJB6, DNAJC11, DNAJC12, DNAJC14, DNAJC16, DNAJC17, DNAJC18, DNAJC19, DNAJC2, DNAJC24, DNAJC25,
DNAJC25-GNG10, DNAJC28, DNAJC3, DNAJC7, DNAJC9-AS1, DNAL1, DNASE1L1, DNLZ, DNM1, DNM1L, DNM2, DNMT3A, DNTTIP1, DOCK4, DOCK6, DOCK9, DOK4, DOLK, DOLPP1, DORIP1, DOT1L, DPAGT1, DPCD, DPH1, DPH2,
DPH3, DPH6, DPH6-DT, DPH7, DPM1, DPM2, DPM3, DPP7, DPP8, DPP9, DPP9-AS1, DPY19L3, DPY19L3-DT, DPY19L4, DPY30, DQX1, DRAM1, DRAM2, DRAP1, DRC10, DRC2, DRC3, DRC4, DRC7, DRC8,
DRG1, DRG2, DROSHA, DSEL-AS1, DSG2-AS1, DSTYK, DTD1, DTD2, DTL, DTNA, DTNB, DTWD1, DTWD2, DTX2, DTYMK, DUS1L, DUS2, DUS3L, DUSP11, DUSP12, DUSP16, DUSP3, DUSP5, DUSP6, DUSP8,
DUT, DUTP7, DUX4L17, DVL1, DVL2, DXO, DYM, DYNC1H1, DYNC1I1, DYNC1I2, DYNC1LI1, DYNC2H1, DYNC2I1, DYNC2I2, DYNC2LI1, DYNLL1, DYNLRB1, DYNLRB2, DYNLT1, DYNLT2, DYNLT4, DYRK1B, DYRK4, DZANK1, DZIP3,
E2F3, E2F4, E4F1, EAF1, EARS2, EBAG9, EBF2, EBLN3P, EBNA1BP2, ECE2, ECH1, ECHDC1, ECHDC2, ECI1, ECI2, ECI2-DT, ECSIT, EDC3, EDEM1, EDEM2, EDEM3, EEA1, EED, EEF1A1, EEF1A1P23,
EEF1AKMT2, EEF1B2, EEF1DP6, EEF2, EEFSEC, EEIG1, EEIG2, EEPD1, EFCAB13, EFCAB14, EFCAB6, EFCAB6-DT, EFCAB7, EFHC1, EFHD1, EFL1, EFNA3, EFNA5, EFTUD2, EGFL7, EGLN2, EGR1, EHBP1L1, EHD4, EHHADH,
EHMT1, EHMT2, EI24, EID1, EIF1, EIF1AD, EIF1B, EIF2A, EIF2AK1, EIF2AK3, EIF2AK3-DT, EIF2B1, EIF2B2, EIF2B3, EIF2B4, EIF2B5, EIF2D, EIF2S1, EIF2S2, EIF3A, EIF3B, EIF3D, EIF3F, EIF3H, EIF3I,
EIF3K, EIF3L, EIF3M, EIF4A1, EIF4A2, EIF4A3, EIF4E, EIF4E2, EIF4ENIF1, EIF4G2, EIF4G3, EIF5A, EIF5A2, EIF5B, EIF6, EIPR1, ELAC2, ELF1, ELF3, ELL, ELMOD2, ELMOD3, ELOA-AS1, ELOC, ELOF1,
ELP1, ELP2, ELP5, ELP6, EMC1-AS1, EMC2, EMC3, EMC4, EMC6, EMC7, EMC8, EMC9, EME1, EMG1, EMG1-1, EMILIN2, EML1, EML2, EML6, EMSY, EMSY-DT, ENDOG, ENDOV, ENKD1, ENO1,
ENOPH1, ENOX2, ENPP3, ENSA, ENSG00000004866, ENSG00000064489, ENSG00000100101, ENSG00000111780, ENSG00000111850, ENSG00000115239, ENSG00000116957, ENSG00000120341, ENSG00000120709, ENSG00000124224, ENSG00000124593, ENSG00000125514, ENSG00000126861, ENSG00000130703, ENSG00000139323, ENSG00000140650, ENSG00000141858, ENSG00000141979, ENSG00000144455, ENSG00000144785, ENSG00000145979,
ENSG00000151327, ENSG00000159239, ENSG00000163156, ENSG00000164053, ENSG00000164393, ENSG00000166848, ENSG00000167774, ENSG00000167807, ENSG00000169084, ENSG00000169093, ENSG00000174403, ENSG00000174840, ENSG00000176222, ENSG00000176700, ENSG00000177337, ENSG00000178636, ENSG00000178836, ENSG00000178882, ENSG00000179277, ENSG00000180385, ENSG00000181135, ENSG00000181222, ENSG00000182814, ENSG00000182912, ENSG00000186301,
ENSG00000186448, ENSG00000186704, ENSG00000188002, ENSG00000188223, ENSG00000188280, ENSG00000196295, ENSG00000196605, ENSG00000196741, ENSG00000196826, ENSG00000196951, ENSG00000197445, ENSG00000197912, ENSG00000197943, ENSG00000198106, ENSG00000198948, ENSG00000199691, ENSG00000200084, ENSG00000200741, ENSG00000202360, ENSG00000203546, ENSG00000203804, ENSG00000204055, ENSG00000205464, ENSG00000205622, ENSG00000213050,
ENSG00000213204, ENSG00000213247, ENSG00000213383, ENSG00000213888, ENSG00000213999, ENSG00000214045, ENSG00000214145, ENSG00000214347, ENSG00000214439, ENSG00000214533, ENSG00000214646, ENSG00000214900, ENSG00000215154, ENSG00000215156, ENSG00000215158, ENSG00000215237, ENSG00000215447, ENSG00000215464, ENSG00000217094, ENSG00000217805, ENSG00000218574, ENSG00000219375, ENSG00000220739, ENSG00000221990, ENSG00000223313,
ENSG00000223508, ENSG00000223624, ENSG00000223635, ENSG00000223653, ENSG00000223734, ENSG00000223768, ENSG00000223797, ENSG00000223982, ENSG00000224043, ENSG00000224063, ENSG00000224157, ENSG00000224311, ENSG00000224358, ENSG00000224467, ENSG00000224493, ENSG00000224505, ENSG00000224647, ENSG00000224786, ENSG00000225446, ENSG00000225447, ENSG00000225478, ENSG00000225506, ENSG00000225511, ENSG00000225727, ENSG00000225730,
ENSG00000225741, ENSG00000225880, ENSG00000225911, ENSG00000225914, ENSG00000225920, ENSG00000225975, ENSG00000226025, ENSG00000226212, ENSG00000226284, ENSG00000226314, ENSG00000226441, ENSG00000226445, ENSG00000226472, ENSG00000226570, ENSG00000226664, ENSG00000226819, ENSG00000226864, ENSG00000226933, ENSG00000226944, ENSG00000226968, ENSG00000227036, ENSG00000227163, ENSG00000227398, ENSG00000227540, ENSG00000227671,
ENSG00000227775, ENSG00000227910, ENSG00000227938, ENSG00000228015, ENSG00000228121, ENSG00000228144, ENSG00000228175, ENSG00000228201, ENSG00000228274, ENSG00000228293, ENSG00000228323, ENSG00000228404, ENSG00000228453, ENSG00000228504, ENSG00000228506, ENSG00000228550, ENSG00000228589, ENSG00000228624, ENSG00000228917, ENSG00000228933, ENSG00000229048, ENSG00000229052, ENSG00000229083, ENSG00000229325, ENSG00000229388,
ENSG00000229407, ENSG00000229539, ENSG00000229858, ENSG00000229862, ENSG00000229944, ENSG00000229947, ENSG00000230021, ENSG00000230155, ENSG00000230216, ENSG00000230280, ENSG00000230438, ENSG00000230521, ENSG00000230525, ENSG00000230530, ENSG00000230604, ENSG00000230647, ENSG00000230718, ENSG00000230731, ENSG00000230739, ENSG00000230789, ENSG00000230821, ENSG00000230833, ENSG00000230910, ENSG00000230992, ENSG00000231150,
ENSG00000231170, ENSG00000231196, ENSG00000231222, ENSG00000231344, ENSG00000231392, ENSG00000231397, ENSG00000231566, ENSG00000231793, ENSG00000231881, ENSG00000232022, ENSG00000232080, ENSG00000232098, ENSG00000232104, ENSG00000232668, ENSG00000232756, ENSG00000232947, ENSG00000233038, ENSG00000233268, ENSG00000233352, ENSG00000233396, ENSG00000233509, ENSG00000233713, ENSG00000233854, ENSG00000233937, ENSG00000233974,
ENSG00000234311, ENSG00000234494, ENSG00000234509, ENSG00000234518, ENSG00000234535, ENSG00000234690, ENSG00000234925, ENSG00000235035, ENSG00000235081, ENSG00000235084, ENSG00000235189, ENSG00000235214, ENSG00000235354, ENSG00000235636, ENSG00000235685, ENSG00000235790, ENSG00000235811, ENSG00000235879, ENSG00000235944, ENSG00000235945, ENSG00000235994, ENSG00000236021, ENSG00000236086, ENSG00000236200, ENSG00000236208,
ENSG00000236347, ENSG00000236480, ENSG00000236519, ENSG00000236617, ENSG00000236677, ENSG00000236818, ENSG00000237054, ENSG00000237074, ENSG00000237118, ENSG00000237126, ENSG00000237130, ENSG00000237227, ENSG00000237301, ENSG00000237347, ENSG00000237352, ENSG00000237379, ENSG00000237601, ENSG00000237753, ENSG00000237797, ENSG00000237854, ENSG00000237940, ENSG00000237945, ENSG00000237978, ENSG00000238045, ENSG00000238061,
ENSG00000238199, ENSG00000238268, ENSG00000238290, ENSG00000238344, ENSG00000239500, ENSG00000239523, ENSG00000239793, ENSG00000239969, ENSG00000240180, ENSG00000240790, ENSG00000240875, ENSG00000241788, ENSG00000242073, ENSG00000243193, ENSG00000243243, ENSG00000243300, ENSG00000243352, ENSG00000243832, ENSG00000243930, ENSG00000243995, ENSG00000244361, ENSG00000244513, ENSG00000244879, ENSG00000245261, ENSG00000245281,
ENSG00000245750, ENSG00000245904, ENSG00000245910, ENSG00000245958, ENSG00000246250, ENSG00000246263, ENSG00000246334, ENSG00000246560, ENSG00000246889, ENSG00000247199, ENSG00000247324, ENSG00000247844, ENSG00000248015, ENSG00000248092, ENSG00000248591, ENSG00000248861, ENSG00000248884, ENSG00000248925, ENSG00000249264, ENSG00000249271, ENSG00000249345, ENSG00000249378, ENSG00000249494, ENSG00000249572, ENSG00000249673,
ENSG00000249679, ENSG00000249786, ENSG00000249819, ENSG00000249898, ENSG00000250061, ENSG00000250159, ENSG00000250222, ENSG00000250272, ENSG00000250299, ENSG00000250322, ENSG00000250407, ENSG00000250496, ENSG00000250644, ENSG00000250654, ENSG00000250666, ENSG00000250740, ENSG00000250826, ENSG00000250900, ENSG00000250938, ENSG00000251003, ENSG00000251151, ENSG00000251317, ENSG00000251356, ENSG00000251396, ENSG00000251535,
ENSG00000252787, ENSG00000252839, ENSG00000253111, ENSG00000253264, ENSG00000253320, ENSG00000253552, ENSG00000253603, ENSG00000253666, ENSG00000253720, ENSG00000253819, ENSG00000253852, ENSG00000253981, ENSG00000254199, ENSG00000254240, ENSG00000254308, ENSG00000254367, ENSG00000254388, ENSG00000254427, ENSG00000254483, ENSG00000254497, ENSG00000254502, ENSG00000254537, ENSG00000254553, ENSG00000254635, ENSG00000254678,
ENSG00000254692, ENSG00000254699, ENSG00000254732, ENSG00000254762, ENSG00000254791, ENSG00000254854, ENSG00000254860, ENSG00000254929, ENSG00000254952, ENSG00000255073, ENSG00000255104, ENSG00000255121, ENSG00000255139, ENSG00000255144, ENSG00000255145, ENSG00000255234, ENSG00000255236, ENSG00000255254, ENSG00000255292, ENSG00000255329, ENSG00000255400, ENSG00000255418, ENSG00000255432, ENSG00000255439, ENSG00000255469,
ENSG00000255508, ENSG00000255568, ENSG00000255585, ENSG00000255663, ENSG00000255704, ENSG00000255835, ENSG00000255892, ENSG00000255968, ENSG00000255992, ENSG00000256028, ENSG00000256100, ENSG00000256128, ENSG00000256164, ENSG00000256206, ENSG00000256377, ENSG00000256500, ENSG00000256566, ENSG00000256646, ENSG00000256825, ENSG00000256861, ENSG00000256917, ENSG00000256950, ENSG00000257155, ENSG00000257199, ENSG00000257275,
ENSG00000257303, ENSG00000257341, ENSG00000257489, ENSG00000257497, ENSG00000257512, ENSG00000257800, ENSG00000257924, ENSG00000258010, ENSG00000258017, ENSG00000258038, ENSG00000258082, ENSG00000258186, ENSG00000258230, ENSG00000258311, ENSG00000258325, ENSG00000258417, ENSG00000258503, ENSG00000258529, ENSG00000258539, ENSG00000258633, ENSG00000258653, ENSG00000258655, ENSG00000258674, ENSG00000258704, ENSG00000258728
